# negative regulation of microtubule depolymerization

Organism: Xenopus tropicalis
Source: Gene Ontology annotations
Aspect: biological process
Evidence codes: IBA biological aspect of ancestor; IEA electronic annotation

Any process that stops, prevents, or reduces the frequency, rate or extent of microtubule depolymerization; prevention of depolymerization of a microtubule can result from binding by 'capping' at the plus end (e.g. by interaction with another cellular protein of structure) or by exposing microtubules to a stabilizing drug such as taxol.

Genes annotated directly (1):
- clasp1 (cytoplasmic linker associated protein 1): acts upstream of or within, IEA

Genes annotated directly: involved in, IBA (7):
apc apc2 bmerb1 camsap1 camsap2 camsap3 ckap2

Identifier: GO:0007026
Synonyms: down regulation of microtubule depolymerization; down-regulation of microtubule depolymerization; downregulation of microtubule depolymerization; microtubule stabilization; negative regulation of microtubule disassembly
Parent terms: is a negative regulation of microtubule polymerization or depolymerization; is a regulation of microtubule depolymerization; is a negative regulation of protein depolymerization; is a negative regulation of supramolecular fiber organization
Regulates: negatively regulates microtubule depolymerization
